Organism: Homo sapiens
Source: GeneSigDB
Tissue: Breast
Study organism: Human
Platform: affy_U133Plus2
Source paper: PMID 19010862, TableS21

Genes (199):
A1BG, A2M, AADAC, AAMP, AANAT, AARS1, ABAT, ABCA1, ABCA2, ABCA3, ABCA4, ABCB7, ABCF1, ABL1, ABL2, ABR, ACAA1, ACACA, ACACB, ACADL, ACADM, ACADS, ACADSB, ACADVL, ACAN,
ACAT1, ACAT2, ACHE, ACLY, ACO1, ACO2, ACOX1, ACP1, ACP2, ACP3, ACP5, ACR, ACRV1, ACTA1, ACTA2, ACTB, ACTC1, ACTG1, ACTG2, ACTL6A, ACTN1, ACTN2, ACTN3, ACTN4, ACVR1,
ACVR1B, ACVR2A, ACVR2B, ACVRL1, ACY1, ACYP1, ACYP2, ADA, ADAM10, ADAR, ADARB1, ADARB2, ADCY1, ADCY2, ADCY3, ADCY5, ADCY6, ADCY7, ADCY8, ADCY9, ADCYAP1, ADCYAP1R1, ADD1, ADD2, ADD3,
ADH1A, ADH1B, ADH1C, ADH4, ADH5, ADH6, ADH7, ADK, ADM, ADORA1, ADORA2A, ADORA2B, ADORA3, ADPRH, ADRA1A, ADRA1B, ADRA1D, ADRA2A, ADRA2B, ADRA2C, ADRB1, ADRB2, ADRB3, ADSL, ADSS2,
AEBP1, AFF3, AFM, AFP, AGA, AGER, AGL, AGRP, AGT, AGTR1, AGTR2, AGXT, AHCY, AHR, AHSG, AIF1, AK1, AK2, AK4, AKR7A3, AL772161.3, ALDH6A1, ALYREF, ANKRD30A, ANXA9,
AOC1, AP1B1, AP1G1, AP2A1, AP2A2, AP2B1, APLNR, ASIC1, ASIC2, BBS1, C1orf162, CPEB2, CRISP1, CRYBG1, CSAD, CSTA, CTSC, DNAJC12, ELOVL2, EML2, ENPP5, EPSTI1, ERBB3, ESR1, FAM110C,
FBXL16, FLNB, FOXA1, FSIP1, FYB1, GAL3ST4, GATA3, GIMAP4, GLI3, GREB1, GRK2, GRK3, IL10RA, IRS1, ITPR1, JAG1, KIAA0319L, LY96, LYN, MAST4, MIGA1, MYB, MYLIP, MYO5C, NAT1,
NAT2, NHSL3, NR0B1, NUBPL, PARP1, PARP4, PLIN2, ROGDI, RPS23, S100A8, S100A9, SERPINA3, SLC44A4, SLC7A8, SOWAHC, SYT13, TCEA3, THSD4, TLE5, TMC4, TMEM125, TRAC, UCP2, VAV3

Signature: Breast_Laere08_205genes
Supplementary Table S2. The centroid expression; IBC centroid identified using the prediction analysis of microarray analysis
